Organism: Rattus norvegicus
Source: Gene Ontology annotations
Aspect: biological process
Evidence codes: IEA electronic annotation; ISO sequence orthology

Genes annotated directly (1):
- Kcna5 (potassium voltage-gated channel subfamily A member 5): involved in, IEA; ISO

GO term: membrane repolarization during bundle of His cell action potential
The process in which ions are transported across a membrane such that the bundle of His cardiac muscle cell membrane potential changes in the direction from the positive membrane potential at the peak of the action potential towards the negative resting potential.
Identifier: GO:0086050
Synonyms: membrane repolarization during bundle of His cardiac muscle cell action potential
Parent terms: is a membrane repolarization during cardiac muscle cell action potential; part of bundle of His cell action potential
